Gene set: ubiquitin-like protein conjugating enzyme binding
Species: Homo sapiens
Database: Harmonizome dataset GO Molecular Function Annotations 2023
Link: http://amigo.geneontology.org/amigo/term/GO:0044390
Set type: molecular function
Association: gene-molecular function associations from curated gene annotations
Measurement: association by literature curation

Genes (35):
- ANKIB1 (ankyrin repeat and IBR domain containing 1)
- RPS3 (ribosomal protein S3)
- SIAH1 (siah E3 ubiquitin protein ligase 1)
- RNF217 (ring finger protein 217)
- SIAH3 (siah E3 ubiquitin protein ligase family member 3)
- FOXL2 (forkhead box L2)
- DCUN1D3 (defective in cullin neddylation 1 domain containing 3)
- PPARA (peroxisome proliferator activated receptor alpha)
- DCUN1D1 (defective in cullin neddylation 1 domain containing 1)
- RNF144B (ring finger protein 144B)
- TOLLIP (toll interacting protein)
- DCUN1D5 (defective in cullin neddylation 1 domain containing 5)
- RNF185 (ring finger protein 185)
- PRKN (parkin RBR E3 ubiquitin protein ligase)
- RNF144A (ring finger protein 144A)
- RNF19A (ring finger protein 19A, RBR E3 ubiquitin protein ligase)
- RNF180 (ring finger protein 180)
- UBA2 (ubiquitin like modifier activating enzyme 2)
- TCERG1 (transcription elongation regulator 1)
- ARIH1 (ariadne RBR E3 ubiquitin protein ligase 1)
- RNF14 (ring finger protein 14)
- PARK7 (Parkinsonism associated deglycase)
- UBE3D (ubiquitin protein ligase E3D)
- ZMYM2 (zinc finger MYM-type containing 2)
- RNF19B (ring finger protein 19B)
- AUP1 (AUP1 lipid droplet regulating VLDL assembly factor)
- ARIH2 (ariadne RBR E3 ubiquitin protein ligase 2)
- RNF5 (ring finger protein 5)
- DCUN1D4 (defective in cullin neddylation 1 domain containing 4)
- SIAH2 (siah E3 ubiquitin protein ligase 2)
- RNF125 (ring finger protein 125)
- MARCHF6 (membrane associated ring-CH-type finger 6)
- MARCHF7 (membrane associated ring-CH-type finger 7)
- DCUN1D2 (defective in cullin neddylation 1 domain containing 2)
- TRAF6 (TNF receptor associated factor 6)
